Organism: Homo sapiens
Source: GTRD 20.06
Method: at least one ChIP-seq meta-cluster of the factor in the promoter, -1000 to +100 bp from the transcription start site

Bound genes (905):
PSMD5, CRELD2, GID8, SLC9B1, CREBZF, TRIP11, ALG12, TBL2, RBM15B, RHBDD1, TEDC2, MBD4, HAGH, ZNF84-DT, ZNRD2, HEATR3, AC134349.1, ZNF497, ABCA7, TBC1D5, ENSG00000279362, RAD51AP2, CLTB, ATP5IF1, TMPRSS9,
ENSG00000241573, LAP3, TIMM22, ZNF580, UBE2S, FAHD1, ZNF680, DNAJB4, IGLV2-11, HERPUD1, CRLS1, ANKRD23, MINDY2-DT, ZNF593, HADH, NSDHL, STRADA, MT-TA, FANCA, RN7SL188P, FBXO24, SPNS1, AMZ2, TRMT6, RPS15,
RNU6-97P, SORBS3, AC091271.1, HIRA, KTI12, DENR, RASSF4, TPST1, ENSG00000223725, PCTP, EIF4BP2, TTC23L-AS1, PEAK1, IFT122, EGLN3, DENND1B, ABL1, AC091045.1, TMX4, ZNF84, CRYZ, SNAP29, ACTB, ENSG00000283208, PPM1F,
CHROMR, MRPS25, IER2, LCN8, ENSG00000004866, ENSG00000230821, CCT6P1, ENSG00000250264, ENSG00000265472, SCN5A, ZNF628, PARK7, MAP3K9-DT, PGAP2, RANBP2, TRIM21, MOSPD3, ZNF3, HERPUD2-AS1, CYREN, ENSG00000272476, SMIM10L1, NSUN5, NBPF1, RCCD1,
TAP2, ENSG00000280571, CLK1, ZFHX2, ENSG00000233509, DPRXP3, CDK5RAP1, FGFR4, PRPS1, AC127496.5, ADRM1, DHTKD1, GGA2, GALNT18, LINC01547, ERGIC2, ZNF232-AS1, LRCH4, ENSG00000265451, NPC1, SOD2, ATP11B, HERPUD2, SERPINB9, CACTIN,
RNU4ATAC, SNHG12, HDHD2, TOE1, AC068724.1, TMEM135, CHP1, MARCHF3, PNPLA8, JUNB, SLC7A4, FKBP15, TCTN1, MCFD2, AL353708.1, HBP1, GXYLT1, MUTYH, EXOSC6, ENSG00000199815, RSRC1, SCARF2, ENSG00000279753, TPK1, LOC105372430,
SNAPC2, SLC25A1, RNA5SP493, DSN1, TRIP13, SH2B1, RNU6-1284P, DDX18, ENSG00000229388, NQO2, SEC23B, AC022007.1, UBE2D1, RBAK, TUBB4B, ENSG00000235910, ZNF587B, VWA7, ZNF432, DXO, C11orf98, RPL31, APMAP, AC007663.3, ZNF487,
LRRN3, MRTO4, LUC7L, IGLV7-46, ZNF557, CSKMT, MT-TY, ZNF217, ENSG00000278985, MFSD11, ANAPC16, G6PD, NUP214, MINDY2, ENSG00000267740, BICDL1, PIAS4, RIPOR3, TPTEP1, R3HCC1, RNASET2, ANK1, GAK, TMEM97, RBAK-RBAKDN,
RSPH14, C1QTNF3, SAR1A, KICS2, PTS, LOC101928053, IL10RA, FYTTD1, ENSG00000229316, XPO1, ANKFY1, DGCR6L, POLD2, NFIC, KIF17, ENSG00000263963, ALG1, LIG1, CYTH2, AP001267.2, ENSG00000233133, MIEF2, OAZ3, TUBA3FP, TMEM41A,
TIAL1, MIR301B, TRIO, PDCL3, CIRBP, CCDC138, KCTD21-AS1, PHAF1, ASAH2B, MT-ATP8, TRIM65, ENSG00000257303, TIMM17A, MRNIP, CPQ, POLD1, TAF12, ENSG00000260874, UBXN4, FAM185A, ARVCF, NRSN2, DGCR8, LOC105370921, ZNF408,
ZCWPW1, ITSN1, IST1, CHIC2, FBXO4, ADPRS, CEP250, MRM2, PNKD, AC012313.7, ZNF621, RNASEH2C, JPT1, CASQ2, PALB2, GOLGA7, TMEM18, SRSF2, EXD1, LOC101927572, KDM7A, KATNIP, GNB1L, ATR, EPS15,
SORT1, PLEKHG4, RAD50, ENSG00000252211, SLC25A16, MT-TP, RIBC1, ANKRD28, CSNK1D, MIR3181, P4HA2, TAMM41, KRT18P5, TNIP2, CNGA4, PTCH2, DQX1, SPEF1, CDK5RAP3, FAM111A, CIAO1, LIPT2-AS1, S100A16, MTDH, MT-TN,
AL136964.1, IKBKG, TOR1A, RALGAPB, EMC1, PROCA1, FTL, EVI5L, NPC2, PAPPA-AS1, ENSG00000249141, RNF19B, MIR7155, SDF2L1, PFKFB3, LRRC57, SNX19, GOLT1A, TEP1, ABHD11, AP4M1, AL020996.1, USP49, CHPF, IGLV6-57,
TMEM63A, REST, CCNDBP1, IGLV9-49, ZSCAN20, INO80, KMT2A, MTFR1L, CACFD1, KLHL27, ILF3, BCAT2, HSPA1B, MT-TS1, MAK16, UBE2I, AC073314.1, UBE2Q1, ENSG00000217801, RPL3, SDR39U1, UAP1, TMEM208, ZKSCAN5, ENSG00000281781,
LIMS1, TOP3B, RPS13, BRD9, ENSG00000176933, ENSG00000267314, ODAD1, C21orf58, WDR70, AC092720.1, SLC12A9-AS1, ZNF584, DDX41, FGD4, GAN, NDUFA11, EIF4G2, GLUL, LOC107985532, MT-ATP6, ACTR2, ASCC2, ERCC6, RUBCN, TSC22D2,
FHIP1B, HAUS4, MKLN1, TEAD3, APEX1, SQOR, MT-RNR2, RTF2, KIAA1586, SPOUT1, ZNF652, MIR3190, IFNAR2, AC010654.1, MIR4757, OR7E24, NQO2-AS1, CREBRF, TRIM26, CYLD, CDC6, FBXO21, MRPS23, LINC02569, QTGAL,
DIP2A, NUS1, KIF9, ENSG00000251298, GVQW3, ENSG00000231222, MYLIP, PGAM5, FLAD1, ITGAV, HMOX2, MKLN1-AS, ENSG00000279531, GARNL3, SNAI3-AS1, ENSG00000248216, ENSG00000279257, ENSG00000243024, AGAP3, SLC12A9, HMG20A, LINC03011, TMEM80, CBFA2T2, ARHGAP26,
LBX2, HNRNPAB, MT-TK, H3-3A, KDM7A-DT, COMT, ARHGEF19, MTCO3P12, ENSG00000231840, ARPC1A, UFL1, ENSG00000269859, SUCO, MTND5P11, ATF3, CLN5, PHKG2, ENSG00000253794, FRMD8, CRKL, TPD52L2, EIF4EBP2, PCK1, HNRNPH1, LZIC,
CLTC, SLC31A1, CDPF1, SEPTIN5, ENSG00000255485, ENSG00000271355, ZNF652-AS1, TSPAN17, UBE2J1, CCDC88B, PRR7, MRPL34, CYB561D1, SYCE2, AATF, SRPK2, ALAD, SMG1, ZNF224, SMPD4P1, MAP3K9, CROCCP2, KCNK5, RAB43, TFPI,
TMEM175, GTF3C1, RPL23AP77, MT-TD, LOC124900454, DDAH2, NDUFV2-AS1, SON, MRPL9, PAXBP1-AS1, ENSG00000260000, NMNAT1, OSER1, GPD1L, SMURF2, FYCO1, GET1, CRISPLD2, PHF14, MT-TQ, PFKFB4, POLR1E, SNORD43, WDR37, TMEM120A,
CASP2, SNORA16A, ENSG00000277583, C8orf44, ACADS, KDM5B, AC116025.2, FMC1, MRPS9, C17orf100, DDX42, AL158152.2, TMEM177, CS, GART, TMEM184C, GCA, HAUS2, NSMCE3, LAMP3, ENSG00000234340, NMU, ENSG00000224311, ZFP1, ENSG00000272562,
STARD5, KIAA1328, NT5C, UBXN2B, PDF, ENSG00000223768, FAM120B, TNFRSF10B, ENSG00000233797, ALKBH4, EDF1, NOC4L, ACIN1, MAP4, AC005332.2, PRP4K, WDTC1, LINC02987, SRPRA, MTMR2, TSEN2, MFN2, DRC8, TYW3, DDX51,
ASCC3, MVD, EFCAB10, FSCN1, LINC02482, PRKCZ, POLD3, CUTA, DNAJC9-AS1, MED15, HMGA1, THAP12, AC018761.2, TSR1, HDHD5-AS1, SNRPC, LOC124900561, DLG4, MT-TF, TPGS2, LINC00662, ASL, ICAM5, DLL1, SMIM29,
PABPN1, GGCX, LOC105374655, ISCA2, PFKFB3-AS1, MRPL40, SRSF3, WHR1, PMS2P3, RHEB, TMEM198, SLX9, TENT5B, FBXL13, HINFP, FBXL9P, CCDC47, PPIL4, ENSG00000260352, MKNK1, TBC1D32, TOR2A, AAGAB, ATAD1, YJU2B,
ACAP2, AC103591.3, HDAC4, SLC9A1, DRC5, VPS9D1, STARD9, ANKRD39, APOL2, CCNYL1, SDCCAG8, AHCTF1, USP45, SCRN2, CREB1, IL5, LOC100420226, CLK3, ZNF212, TAS1R1, BMP2K, MIR17HG, PPP2R5D, RNU6-75P, MT-CO1,
TEX41, POLE3, PARP12, KLHL18, AC002310.4, OSGEP, FZD9, ZNF821, ZNF341-AS1, RBM12, NMRAL1, ACOX3, VCPIP1, TPRG1L, OR2AJ1, RBBP9, AC114730.1, PARS2, FAHD2A, DIDO1, CDC37, TMEM127, ZNF324B, MCM8, ZBTB35,
CUL7, FBF1, ENSG00000230021, LOC100422399, VAMP8, ENSG00000239435, ENSG00000248101, RPL13, AAMP, ARID2, WDR24, MT-CO2, CHCHD2, AL645939.4, VEZT, SEC13, MCM7, NAP1L4, MCM8-AS1, TMEM14C, PHF1, ENSG00000224579, AC244517.1, ARMC10, AC005618.1,
ENHO, RAET1K, ENSG00000279576, RABGGTA, ZDHHC8, CCDC106, ENSG00000233720, GSS, ZNF446, ZSWIM9, GDF5, IDI1, SPOPL, TLR5, SUMO1, TOP1, DNAJC10, ACKR2, CALU, ZNF764, VAC14, MAPK8, ZMAT3, ENSG00000200084, Y_RNA,
MAPDA, AL356441.1, TK2, ACO1, ENSG00000188002, LINC00620, UHMK1, HOOK2, SLC38A10, CCDC137, ENSG00000224465, MAD1L1, VMAC, ENSG00000229766, PCGF1, CDC25C, C6orf47, MCL1, LCAT, AL157938.2, ASCC1, P2RX6, PHAX, DEAF1, ZNF766,
FMC1-LUC7L2, TNFAIP1, MYD88, ANKRD55-AS1, ENSG00000270024, SGSM2, GNAZ, AC126763.1, VAPA, MT-RNR1, HNRNPU, CFL1P1, MARCHF4, MED31, ENSG00000279086, AIF1L, ENSG00000261067, C17orf75, RNU6-628P, ENSG00000231392, MALAT1, AC011468.5, TXNDC5, ANKRD12, HEXB,
ALKBH6, ELP6, ABCF1, OXLD1, IQSEC1, TNRC6C, AHCYL1, RTL10, FAM86C2P, APRT, ENSG00000223473, LUC7L2, ENSG00000278217, LRWD1, ENSG00000186448, FOXRED1, ETFBKMT, MIR5188, TANGO2, FAM111A-DT, RNU6-1315P, LINC01410, MAFB, HGH1, CETN2,
CRACR2A, MT-TW, SLC39A11, SYNJ1, SNORA57, ZFP69B, AC016738.1, ENSG00000265008, DCTN5, USP2, USP42, MEPCE, ILF3-DT, WIPI1, STK35, ENSG00000120709, PPIB, ENSG00000186301, KCTD7, HIGD1A, SFR1, ENSG00000231770, TMEM14A, RNF216, NUP98,
AC133550.3, PKD1P6, NCKAP1, ENSG00000257155, PPIL2, SMC1A, LIPT2, COPS9, STX10, ZNF324, LOC124904522, ENSG00000260233, ZNF232, CHMP4B, TMEM52, AL353801.3, EPRS1, CPNE1, TUBGCP5, ZNF253, MIR3180-4, CNOT3, UBC, ENSG00000268230, ELOVL7,
NOCT, ENSG00000261420, PCNT, TBC1D16, CLASP1, NUBPL, ZNF581, BTBD10, SPAG4, LINC01849, TMEM70, HDAC4-AS1, XYLB, KIAA0319L, RPN2, HAS3, AC087289.2, RFT1, MPC1, BKGD, FICD, BX323046.1, ENSG00000279840, PKD1L2, ENSG00000234556,
USP2-AS1, TRNAU1AP, NCDN, C22orf39, ENSG00000275359, SECTM1, POGZ, TMEM106C, PCBP1-AS1, ENSG00000268750, GATAD2A, UFD1-AS1, ACAT2, NOL9, TOMM34, USP48, ZC3H7A, CPLANE2, GFER, ZNF845, CEP350, KLHL12, SLC29A1, SNHG15, CHD8,
GK5, SACK1D, TMEM18-DT, RNF138, ALG8, MIR5695, MT-TC, FER, IFT172, TTC23L, ENSG00000255432, L3MBTL3, IFT20, RIPK1, CERS5, ENSG00000224727, UBA52, MEN1, ENSG00000279513, CSMD1, MRNIP-DT, NUDT1, LINC01194, SNRPB, CHD9,
CD55, AL513320.1, CMBL, ENSG00000228043, PDIA4

Factor: SAFB2 (scaffold attachment factor B2)
